Disease: salivary gland adenoid cystic carcinoma
Species: Caenorhabditis elegans
Database: Alliance of Genome Resources disease annotations
Description: A salivary gland carcinoma that is characterized by a distinctive pattern in which abnormal nests or cords of epithelial cells surround and/or infiltrate ducts or glandular structures within the affected organ. These structures are typically filled with a mucous-like material or contain abnormal fibrous membranes.
Identifier: DOID:4866
Synonyms: adenoid cystic cancer
Parent terms: is a salivary gland carcinoma; is a adenoid cystic carcinoma
Evidence codes: IEA electronic annotation

Associated genes (3):
- ubh-2 (Ubiquitin carboxyl-terminal hydrolase): implicated via orthology, IEA based on UCHL1 (Hsa)
- ubh-1 (Ubiquitin carboxyl-terminal hydrolase): implicated via orthology, IEA based on UCHL1 (Hsa)
- ubh-3 (Ubiquitin carboxyl-terminal hydrolase): implicated via orthology, IEA based on UCHL1 (Hsa)
